microRNA set: Ighmbp2
Species: Mus musculus
Database: miEAA, miRTarBase mature

microRNAs (3):
mmu-miR-3089-5p, mmu-miR-3102-3p, mmu-miR-743b-5p
